# Prot inh Kazal

Organism: Homo sapiens
Source: Enrichr library Pfam InterPro Domains
Set type: genes whose proteins contain a domain or belong to a family
Resource: ftp://ftp.ebi.ac.uk/pub/databases/interpro/

Genes (21):
SPINK2, FSTL5, SPINK13, SPINK14, FSTL4, IGFBPL1, AGRN, SPARC, SPINK1, FSTL3, SMOC1, SPINK4, SPINK8, TMEFF2, TMEFF1, SPARCL1, FST, SPINK7, IPR002350, SPINK6, SPINK9
